# growth auxotrophic for ethanolamine

Organism: Schizosaccharomyces pombe
Source: PomBase single-locus phenotype annotations

Auxotrophy in which a cell is unable to synthesize ethanolamine, and therefore requires ethanolamine in the medium for vegetative cell growth.

Genes whose perturbation gives this phenotype (1):
- pps1 (CDP-diacylglycerol-serine O-phosphatidyltransferase Pps1): pps1delta (deletion, cell growth assay) PMID:17905925

Identifier: FYPO:0000038
Synonyms: ethanolamine auxotrophy; growth auxotrophic for ethanolamine during vegetative growth
Parent terms: is a auxotrophy
